superior neuropils
Drosophila melanogaster, Alliance of Genome Resources curated wild-type expression

A block of synaptic neuropil domains in the adult brain arranged in a layer covering the superior (dorsal) surface of the brain. In encompasses the superior intermediate, superior lateral and superior medial protocerebrum.

Identifier: FBbt:00045030
Synonyms: SNP; superior protocerebrum
Parent terms: is a synaptic neuropil block; part of adult cerebrum
Child terms with annotated genes: superior lateral protocerebrum (17); superior medial protocerebrum (27); superior intermediate protocerebrum (7)

Genes expressed here (2):
- Dh44 (Diuretic hormone 44): (adult stage, in situ reporter) PMID:26896569
- Dsk (Drosulfakinin): (adult stage, in situ reporter) PMID:22969751; (adult stage, immunohistochemistry) PMID:22969751

Further genes annotated to more specific terms (32):
- fax (failed axon connections)
- Ir68a (Ionotropic receptor 68a)
- CG32066 (uncharacterized protein)
- Oamb (Octopamine receptor in mushroom bodies)
- fru (fruitless)
- Pits (Protein interacting with Ttk69 and Sin3A)
- TyrR (Tyramine receptor)
- Ir94e (Ionotropic receptor 94e)
- ITP (Ion transport peptide)
- VGlut (Vesicular glutamate transporter)
- zfh1 (Zn finger homeodomain 1)
- CtsF (Cathepsin F)
- Trhn (Tryptophan hydroxylase neuronal)
- dsx (doublesex)
- Vmat (Vesicular monoamine transporter)
- CCHa1 (CCHamide-1)
- DAT (Dopamine transporter)
- Mocs1 (Molybdenum cofactor synthesis 1)
- Gr64a (Gustatory receptor 64a)
- Ir93a (Ionotropic receptor 93a)
- ple (pale)
- Octbeta2R (Octopamine beta2 receptor)
- Gr43a (Gustatory receptor 43a)
- Tk (Tachykinin)
- robo1 (roundabout 1)
- Mip (Myoinhibiting peptide precursor)
- Dh31 (Diuretic hormone 31)
- fz2 (frizzled 2)
- Lk (Leucokinin)
- CCAP (Crustacean cardioactive peptide)
- AstA (Allatostatin A)
- Mmp2 (Matrix metalloproteinase 2)
